jasmonic acid mediated signaling pathway
Arabidopsis thaliana, Gene Ontology annotations

The series of molecular signals mediated by jasmonic acid.

Identifier: GO:0009867
Synonyms: JA signaling; jasmonic acid mediated signalling pathway
Parent terms: is a hormone-mediated signaling pathway; part of cellular response to jasmonic acid stimulus
Child terms with annotated genes: induced systemic resistance, jasmonic acid mediated signaling pathway (16); jasmonic acid and ethylene-dependent systemic resistance, jasmonic acid mediated signaling pathway (2)
Aspect: biological process
Evidence codes: IBA biological aspect of ancestor; IDA direct assay; IEA electronic annotation; IEP expression pattern; IGI genetic interaction; IMP mutant phenotype; TAS traceable author statement

Genes annotated directly (75):
- PAP1: acts upstream of or within, IMP PMID:21551388
- EGL3 (basic helix-loop-helix (bHLH) DNA-binding superfamily protein): acts upstream of or within, IMP PMID:21551388 | involved in, IBA; IEA
- PP2-A5 (phloem protein 2 A5): acts upstream of or within, IEP PMID:30765478
- WRKY51 (WRKY DNA-binding protein 51): acts upstream of or within, IGI with SSI2 PMID:21030507 | involved in, IBA
- MEO (E3 ubiquitin ligase SCF complex subunit SKP1/ASK1 family protein): involved in, IMP PMID:17637677; IEA
- SK4 (SKP1-like 4): involved in, IMP PMID:17637677; IEA
- SK18 (E3 ubiquitin ligase SCF complex subunit SKP1/ASK1 family protein): involved in, IMP PMID:17637677; IEA
- SK7 (SKP1-like 7): involved in, IMP PMID:17637677; IEA
- WRKY50 (WRKY DNA-binding protein 50): acts upstream of or within, IGI with SSI2 PMID:21030507 | involved in, IBA
- SK11 (SKP1-like 11): involved in, IMP PMID:17637677; IEA
- SK10 (SKP1-like 10): involved in, IMP PMID:17637677; IEA
- PYL6 (PYR1-like 6): involved in, IMP PMID:27357749
- UBP12 (ubiquitin-specific protease 12): acts upstream of or within, IMP PMID:28536144 | involved in, IEA
- DWF4 (Cytochrome P450 superfamily protein): acts upstream of or within, IGI with COI1 PMID:19741050
- OCP3 (overexpressor of cationic peroxidase 3): acts upstream of or within, IMP PMID:15923348
- MYB0 (myb domain protein 0): acts upstream of or within, IMP PMID:21551388
- AT2G39260 (regulator of nonsense transcripts UPF2): involved in, IMP PMID:22353561
- GL3 (basic helix-loop-helix (bHLH) DNA-binding superfamily protein): acts upstream of or within, IMP PMID:21551388 | involved in, IBA; IEA
- AT3G42830 (RING/U-box superfamily protein): involved in, IMP PMID:17637677; IEA
- DGD1 (UDP-Glycosyltransferase superfamily protein): acts upstream of or within, IGI with AOS PMID:26721860; IMP PMID:26721860
- SK15 (SKP1-like 15): involved in, IMP PMID:17637677; IEA
- SK12 (SKP1-like 12): involved in, IMP PMID:17637677; IEA
- MYB29 (myb domain protein 29): acts upstream of or within, IMP PMID:28167700
- SK19 (SKP1-like 19): involved in, IMP PMID:17637677; IEA
- ERF1 (ethylene response factor 1): acts upstream of or within, TAS PMID:12509529
- UPF3 (Smg-4/UPF3 family protein): involved in, IMP PMID:22353561
- TBL37 (TRICHOME BIREFRINGENCE-LIKE 37): acts upstream of or within, IMP PMID:32732351
- SK9 (SKP1-like 9): involved in, IMP PMID:17637677; IEA
- WRKY59 (WRKY DNA-binding protein 59): involved in, IBA
- RCD1 (WWE protein-protein interaction domain protein family): acts upstream of or within, IMP PMID:11041881
- NAC3 (NAC domain containing protein 3): acts upstream of or within, TAS PMID:11118137
- GRX480 (Thioredoxin superfamily protein): acts upstream of or within, IMP PMID:17397508
- PFT1 (phytochrome and flowering time regulatory protein (PFT1)): acts upstream of or within, IMP PMID:19671879
- RGS1 (REGULATOR OF G-PROTEIN SIGNALING 1): acts upstream of or within, IDA PMID:31382426
- AO1: involved in, IMP PMID:25883242
- AT5G59140 (BTB/POZ domain-containing protein): involved in, IEA
- RGLG4 (Ca(2)-dependent phospholipid-binding protein (Copine) family): acts upstream of or within, IMP PMID:22898498
- JAZ1 (jasmonate-zim-domain protein 1): acts upstream of or within, IMP PMID:17637677
- SK13: involved in, IMP PMID:17637677; IEA
- MYB21 (myb domain protein 21): acts upstream of or within, IEP PMID:19325888 | involved in, IEA
- SKP1 (S phase kinase-associated protein 1): involved in, IMP PMID:17637677; IEA
- JAZ4 (jasmonate-zim-domain protein 4): acts upstream of or within, IMP PMID:23933884
- EER4 (Transcription initiation factor TFIID subunit A): acts upstream of or within, IMP PMID:17526916
- UBP13 (ubiquitin-specific protease 13): acts upstream of or within, IMP PMID:28536144 | involved in, IEA
- CUL1 (cullin 1): acts upstream of or within, TAS PMID:15860010 | involved in, IMP PMID:17637677; IEA
- LBD20 (LOB domain-containing protein 20): acts upstream of or within, IMP PMID:22786889
- PHYB (phytochrome B): acts upstream of or within, IMP PMID:19251652
- JAZ3 (jasmonate-zim-domain protein 3): acts upstream of or within, IMP PMID:17637675
- RBX1 (RING-box 1): involved in, IMP PMID:17637677; IEA
- SK21 (SKP1-like 21): involved in, IMP PMID:17637677; IEA
- TPR1: involved in, IBA
- SK6 (SKP1-like 6): involved in, IMP PMID:17637677; IEA
- AT3G14395 (uncharacterized protein): acts upstream of or within, IEP PMID:28649257
- AT3G22275 (jasmonate ZIM-domain protein): acts upstream of or within, IGI with JAZ8 PMID:25846245; IMP PMID:25846245
- JMT (jasmonic acid carboxyl methyltransferase): acts upstream of or within, IMP PMID:11287667
- CUL2 (cullin 2): involved in, IMP PMID:17637677; IEA
- AT5G42190 (E3 ubiquitin ligase SCF complex subunit SKP1/ASK1 family protein): involved in, IMP PMID:17637677; IEA
- MYB24 (myb domain protein 24): acts upstream of or within, IEP PMID:19325888 | involved in, IEA
- RGLG3 (Copine (Calcium-dependent phospholipid-binding protein) family): acts upstream of or within, IMP PMID:22898498
- SK14 (SKP1-like 14): involved in, IMP PMID:17637677; IEA
- COI1 (RNI-like superfamily protein): acts upstream of or within, IGI with CUL1 PMID:15860010; TAS PMID:9582125 | involved in, IMP PMID:17637677
- TT8 (basic helix-loop-helix (bHLH) DNA-binding superfamily protein): acts upstream of or within, IMP PMID:21551388
- SK8 (SKP1-like 8): involved in, IMP PMID:17637677; IEA
- RCF3 (RNA-binding KH domain-containing protein): acts upstream of or within, IMP PMID:25985302
- LBA1 (RNA helicase): involved in, IMP PMID:22353561
- GRI (Stigma-specific Stig1 family protein): acts upstream of or within, IMP PMID:19279211
- NINJA (Putative interactor of JAZ): acts upstream of or within, IMP PMID:20360743 | involved in, IBA
- SK5 (SKP1-like 5): involved in, IMP PMID:17637677; IEA
- SK20 (SKP1-like 20): involved in, IMP PMID:17637677; IEA
- SGT1B (phosphatase-like protein): acts upstream of or within, IMP PMID:12782725
- SK16 (SKP1-like 16): involved in, IMP PMID:17637677; IEA
- MYB57 (myb domain protein 57): acts upstream of or within, IEP PMID:19325888
- TPL (Transducin family protein / WD-40 repeat family protein): acts upstream of or within, IMP PMID:20360743 | involved in, IBA
- SK3 (SKP1-like 3): involved in, IMP PMID:17637677; IEA
- AGB1 (GTP binding protein beta 1): acts upstream of or within, IMP PMID:16339801

Shown not to apply (1):
- RNS1 (ribonuclease 1): involved in, IEP PMID:11846873

Complexes and other annotated entities (84):
- SCF(COI1) ubiquitin ligase complex, variant CUL2-RBX1A-ASK17: involved in, IMP PMID:17637677
- SCF(COI1) ubiquitin ligase complex, variant CUL1-RBX1A-ASK4: involved in, IMP PMID:17637677
- SCF(COI1) ubiquitin ligase complex, variant CUL1-RBX1A-ASK10: involved in, IMP PMID:17637677
- SCF(COI1) ubiquitin ligase complex, variant CUL2-RBX1A-ASK3: involved in, IMP PMID:17637677
- SCF(COI1) ubiquitin ligase complex, variant CUL1-RBX1B-ASK21: involved in, IMP PMID:17637677
- SCF(COI1) ubiquitin ligase complex, variant CUL1-RBX1A-ASK8: involved in, IMP PMID:17637677
- SCF(COI1) ubiquitin ligase complex, variant CUL1-RBX1B-ASK5: involved in, IMP PMID:17637677
- SCF(COI1) ubiquitin ligase complex, variant CUL2-RBX1B-ASK20: involved in, IMP PMID:17637677
- SCF(COI1) ubiquitin ligase complex, variant CUL1-RBX1A-ASK3: involved in, IMP PMID:17637677
- SCF(COI1) ubiquitin ligase complex, variant CUL2-RBX1A-ASK11: involved in, IMP PMID:17637677
- SCF(COI1) ubiquitin ligase complex, variant CUL2-RBX1A-SKP1B: involved in, IMP PMID:17637677
- SCF(COI1) ubiquitin ligase complex, variant CUL1-RBX1A-ASK19: involved in, IMP PMID:17637677
- SCF(COI1) ubiquitin ligase complex, variant CUL2-RBX1A-ASK6: involved in, IMP PMID:17637677
- SCF(COI1) ubiquitin ligase complex, variant CUL1-RBX1A-ASK5: involved in, IMP PMID:17637677
- SCF(COI1) ubiquitin ligase complex, variant CUL1-RBX1B-ASK14: involved in, IMP PMID:17637677
- SCF(COI1) ubiquitin ligase complex, variant CUL1-RBX1A-ASK15: involved in, IMP PMID:17637677
- SCF(COI1) ubiquitin ligase complex, variant CUL1-RBX1B-ASK3: involved in, IMP PMID:17637677
- SCF(COI1) ubiquitin ligase complex, variant CUL2-RBX1B-ASK10: involved in, IMP PMID:17637677
- SCF(COI1) ubiquitin ligase complex, variant CUL1-RBX1B-ASK16: involved in, IMP PMID:17637677
- SCF(COI1) ubiquitin ligase complex, variant CUL2-RBX1B-ASK14: involved in, IMP PMID:17637677
- SCF(COI1) ubiquitin ligase complex, variant CUL1-RBX1B-ASK20: involved in, IMP PMID:17637677
- SCF(COI1) ubiquitin ligase complex, variant CUL2-RBX1B-ASK21: involved in, IMP PMID:17637677
- SCF(COI1) ubiquitin ligase complex, variant CUL1-RBX1B-ASK7: involved in, IMP PMID:17637677
- SCF(COI1) ubiquitin ligase complex, variant CUL1-RBX1A-ASK12: involved in, IMP PMID:17637677
- SCF(COI1) ubiquitin ligase complex, variant CUL2-RBX1A-ASK12: involved in, IMP PMID:17637677
- SCF(COI1) ubiquitin ligase complex, variant CUL2-RBX1A-ASK7: involved in, IMP PMID:17637677
- SCF(COI1) ubiquitin ligase complex, variant CUL1-RBX1A-SKP1B: involved in, IMP PMID:17637677
- SCF(COI1) ubiquitin ligase complex, variant CUL2-RBX1A-ASK9: involved in, IMP PMID:17637677
- SCF(COI1) ubiquitin ligase complex, variant CUL1-RBX1B-ASK15: involved in, IMP PMID:17637677
- SCF(COI1) ubiquitin ligase complex, variant CUL1-RBX1B-ASK17: involved in, IMP PMID:17637677
- SCF(COI1) ubiquitin ligase complex, variant CUL1-RBX1B-ASK6: involved in, IMP PMID:17637677
- SCF(COI1) ubiquitin ligase complex, variant CUL1-RBX1B-SKP1B: involved in, IMP PMID:17637677
- SCF(COI1) ubiquitin ligase complex, variant CUL2-RBX1A-ASK16: involved in, IMP PMID:17637677
- SCF(COI1) ubiquitin ligase complex, variant CUL2-RBX1A-ASK10: involved in, IMP PMID:17637677
- SCF(COI1) ubiquitin ligase complex, variant CUL1-RBX1B-SKP1A: involved in, IMP PMID:17637677
- SCF(COI1) ubiquitin ligase complex, variant CUL2-RBX1A-ASK18: involved in, IMP PMID:17637677
- SCF(COI1) ubiquitin ligase complex, variant CUL1-RBX1A-ASK21: involved in, IMP PMID:17637677
- SCF(COI1) ubiquitin ligase complex, variant CUL1-RBX1B-ASK12: involved in, IMP PMID:17637677
- SCF(COI1) ubiquitin ligase complex, variant CUL2-RBX1A-ASK20: involved in, IMP PMID:17637677
- SCF(COI1) ubiquitin ligase complex, variant CUL2-RBX1B-ASK16: involved in, IMP PMID:17637677
- SCF(COI1) ubiquitin ligase complex, variant CUL2-RBX1B-ASK8: involved in, IMP PMID:17637677
- SCF(COI1) ubiquitin ligase complex, variant CUL1-RBX1A-ASK18: involved in, IMP PMID:17637677
- SCF(COI1) ubiquitin ligase complex, variant CUL2-RBX1A-ASK15: involved in, IMP PMID:17637677
- SCF(COI1) ubiquitin ligase complex, variant CUL1-RBX1B-ASK13: involved in, IMP PMID:17637677
- SCF(COI1) ubiquitin ligase complex, variant CUL1-RBX1B-ASK11: involved in, IMP PMID:17637677
- SCF(COI1) ubiquitin ligase complex, variant CUL2-RBX1B-ASK9: involved in, IMP PMID:17637677
- SCF(COI1) ubiquitin ligase complex, variant CUL2-RBX1A-ASK8: involved in, IMP PMID:17637677
- SCF(COI1) ubiquitin ligase complex, variant CUL1-RBX1B-ASK19: involved in, IMP PMID:17637677
- SCF(COI1) ubiquitin ligase complex, variant CUL1-RBX1A-ASK11: involved in, IMP PMID:17637677
- SCF(COI1) ubiquitin ligase complex, variant CUL1-RBX1A-SKP1A: involved in, IMP PMID:17637677
- SCF(COI1) ubiquitin ligase complex, variant CUL1-RBX1A-ASK6: involved in, IMP PMID:17637677
- SCF(COI1) ubiquitin ligase complex, variant CUL1-RBX1A-ASK20: involved in, IMP PMID:17637677
- SCF(COI1) ubiquitin ligase complex, variant CUL2-RBX1B-SKP1A: involved in, IMP PMID:17637677
- SCF(COI1) ubiquitin ligase complex, variant CUL2-RBX1A-ASK19: involved in, IMP PMID:17637677
- SCF(COI1) ubiquitin ligase complex, variant CUL2-RBX1B-ASK18: involved in, IMP PMID:17637677
- SCF(COI1) ubiquitin ligase complex, variant CUL2-RBX1A-ASK21: involved in, IMP PMID:17637677
- SCF(COI1) ubiquitin ligase complex, variant CUL2-RBX1A-SKP1A: involved in, IMP PMID:17637677
- SCF(COI1) ubiquitin ligase complex, variant CUL1-RBX1B-ASK4: involved in, IMP PMID:17637677
- SCF(COI1) ubiquitin ligase complex, variant CUL2-RBX1B-ASK7: involved in, IMP PMID:17637677
- SCF(COI1) ubiquitin ligase complex, variant CUL1-RBX1A-ASK17: involved in, IMP PMID:17637677
- SCF(COI1) ubiquitin ligase complex, variant CUL1-RBX1A-ASK7: involved in, IMP PMID:17637677
- SCF(COI1) ubiquitin ligase complex, variant CUL2-RBX1B-ASK4: involved in, IMP PMID:17637677
- SCF(COI1) ubiquitin ligase complex, variant CUL2-RBX1A-ASK13: involved in, IMP PMID:17637677
- SCF(COI1) ubiquitin ligase complex, variant CUL2-RBX1B-ASK13: involved in, IMP PMID:17637677
- SCF(COI1) ubiquitin ligase complex, variant CUL2-RBX1B-ASK11: involved in, IMP PMID:17637677
- SCF(COI1) ubiquitin ligase complex, variant CUL1-RBX1B-ASK8: involved in, IMP PMID:17637677
- SCF(COI1) ubiquitin ligase complex, variant CUL1-RBX1B-ASK18: involved in, IMP PMID:17637677
- SCF(COI1) ubiquitin ligase complex, variant CUL2-RBX1B-ASK12: involved in, IMP PMID:17637677
- SCF(COI1) ubiquitin ligase complex, variant CUL1-RBX1A-ASK14: involved in, IMP PMID:17637677
- SCF(COI1) ubiquitin ligase complex, variant CUL2-RBX1B-ASK3: involved in, IMP PMID:17637677
- SCF(COI1) ubiquitin ligase complex, variant CUL2-RBX1A-ASK14: involved in, IMP PMID:17637677
- SCF(COI1) ubiquitin ligase complex, variant CUL1-RBX1B-ASK9: involved in, IMP PMID:17637677
- SCF(COI1) ubiquitin ligase complex, variant CUL2-RBX1B-SKP1B: involved in, IMP PMID:17637677
- SCF(COI1) ubiquitin ligase complex, variant CUL1-RBX1B-ASK10: involved in, IMP PMID:17637677
- SCF(COI1) ubiquitin ligase complex, variant CUL2-RBX1B-ASK17: involved in, IMP PMID:17637677
- SCF(COI1) ubiquitin ligase complex, variant CUL1-RBX1A-ASK16: involved in, IMP PMID:17637677
- SCF(COI1) ubiquitin ligase complex, variant CUL2-RBX1B-ASK19: involved in, IMP PMID:17637677
- SCF(COI1) ubiquitin ligase complex, variant CUL2-RBX1B-ASK5: involved in, IMP PMID:17637677
- SCF(COI1) ubiquitin ligase complex, variant CUL2-RBX1B-ASK15: involved in, IMP PMID:17637677
- SCF(COI1) ubiquitin ligase complex, variant CUL2-RBX1A-ASK5: involved in, IMP PMID:17637677
- SCF(COI1) ubiquitin ligase complex, variant CUL1-RBX1A-ASK13: involved in, IMP PMID:17637677
- SCF(COI1) ubiquitin ligase complex, variant CUL2-RBX1A-ASK4: involved in, IMP PMID:17637677
- SCF(COI1) ubiquitin ligase complex, variant CUL1-RBX1A-ASK9: involved in, IMP PMID:17637677
- SCF(COI1) ubiquitin ligase complex, variant CUL2-RBX1B-ASK6: involved in, IMP PMID:17637677

Further genes annotated to more specific terms (18):
- WRKY70 (WRKY DNA-binding protein 70)
- ERF4 (ethylene responsive element binding factor 4)
- ERF2 (ethylene responsive element binding factor 2)
- CPR5 (CPR5 protein)
- AOC3 (allene oxide cyclase 3)
- ERF-1 (ethylene responsive element binding factor 1)
- ERF8 (ethylene response factor 8)
- MKK3 (mitogen-activated protein kinase kinase 3)
- AOC2 (allene oxide cyclase 2)
- BOP2 (Ankyrin repeat family protein / BTB/POZ domain-containing protein)
- BOP1 (Ankyrin repeat family protein / BTB/POZ domain-containing protein)
- MPK4 (MAP kinase 4)
- MPK6 (MAP kinase 6)
- GLR3.3 (glutamate receptor 3.3)
- JAR1 (Auxin-responsive GH3 family protein)
- GLR3.6 (glutamate receptor 3.6)
- AOC4 (allene oxide cyclase 4)
- AOC1 (allene oxide cyclase 1)
